pneumocystosis
Homo sapiens, Rat Genome Database disease ontology annotations

An opportunistic mycosis that is located in lungs, but can also occur in eyes, ears, skin, thyroid, pituitary, palate, parathyroid, esophagus, pleura, heart, liver, spleen, small intestine, adrenals, kidneys, bone marrow, and lymph nodes, has material basis in Pneumocystis jirovecii that effects interstitial and alveolar tissues and has symptom nonproductive cough, has symptom shortness of breath, and has symptom fever.

Identifier: DOID:11339
Synonyms: Pneumocystis carinii Pneumonia; Pneumocystis jirovecii pneumonia; Pneumocystis pneumonia; Pneumocystis Pneumonias; Pneumocystoses; Pneumocystosis pneumonia
Parent terms: is a opportunistic mycosis; is a pneumonia; is a Fungal Lung Diseases; is a Pneumocystis Infections
Evidence codes: IEP expression pattern; ISO sequence orthology

Genes annotated directly (15):
- C3 (complement C3): ISO PMID:17169032
- SFTPA1 (surfactant protein A1): ISO PMID:11385364
- AZIN1 (antizyme inhibitor 1): ISO PMID:19158080
- CCL2 (C-C motif chemokine ligand 2): IEP PMID:20618689
- SFTPD (surfactant protein D): ISO PMID:11385364
- CD40 (CD40 molecule): treatment, ISO PMID:10968950
- TLR2 (toll like receptor 2): ISO PMID:18400546
- CSF2 (colony stimulating factor 2): ISO PMID:19487471
- MUC1 (mucin 1, cell surface associated): IEP PMID:9617869
- SFTPC (surfactant protein C): ISO PMID:11385364
- IL33 (interleukin 33): treatment, ISO PMID:21220696
- IL23A (interleukin 23 subunit alpha): ISO PMID:17403873
- HLA-DQB1 (major histocompatibility complex, class II, DQ beta 1): ISO PMID:20377877
- SFTPB (surfactant protein B): ISO PMID:11385364
- NOS2 (nitric oxide synthase 2): ISO PMID:20377877; ISO PMID:20558778
